# chromosome separation

Organism: Sus scrofa
Source: Gene Ontology annotations
Aspect: biological process
Evidence codes: IEA electronic annotation

The cell cycle process in which paired chromosomes are detached from each other. Chromosome separation begins with the release of cohesin complexes from chromosomes; in budding yeast, this includes the cleavage of cohesin complexes along the chromosome arms, followed by the separation of the centromeric regions. Chromosome separation also includes formation of chromatid axes mediated by condensins, and ends with the disentangling of inter-sister catenation catalyzed by topoisomerase II (topo II).

Genes annotated directly: involved in, IEA (4):
CENATAC, RECQL5, SMARCAD1, TOP3A

Further genes annotated to more specific terms (4):
PRODH2, NCAPH2, ESPL1, TEX14

Identifier: GO:0051304
Parent terms: is a cell cycle process; part of chromosome segregation
Child terms with annotated genes: mitotic sister chromatid separation (3); meiotic chromosome separation (1)
